# hsa-miR-1205

Organism: Homo sapiens
Source: Harmonizome dataset TargetScan Predicted Nonconserved microRNA Targets
Set type: microRNA
Association: target gene-microRNA associations predicted using nonconserved miRNA seed sequences
Measurement: association by computational motif search

microRNA 1205. microRNAs (miRNAs) are short (20-24 nt) non-coding RNAs that are involved in post-transcriptional regulation of gene expression in multicellular organisms by affecting both the stability and translation of mRNAs. miRNAs are transcribed by RNA polymerase II as part of capped and polyadenylated primary transcripts (pri-miRNAs) that can be either protein-coding or non-coding. The primary transcript is cleaved by the Drosha ribonuclease III enzyme to produce an approximately 70-nt stem-loop precursor miRNA (pre-miRNA), which is further cleaved by the cytoplasmic Dicer ribonuclease to generate the mature miRNA and antisense miRNA star (miRNA*) products. The mature miRNA is incorporated into a RNA-induced silencing complex (RISC), which recognizes target mRNAs through imperfect base pairing with the miRNA and most commonly results in translational inhibition or destabilization of the target mRNA. The RefSeq represents the predicted microRNA stem-loop. [provided by RefSeq, Sep 2009] (NCBI Entrez Gene Database, 100302161)

Genes (688):
RUNX1, RTL5, TMIE, NATD1, GUCA2A, MYT1L, LMNTD1, MPV17L, C5orf63, EIF5A2, TUT7, UHRF1, KRABD4, ARF6, EMCN, PRR16, TMSB4Y, SF3A1, UBLCP1, ST3GAL5, EPHA3, CIDEB, PPIF, TSPYL6, SERPINB3,
KRT80, KCNH8, PLIN3, URGCP-MRPS24, SP100, ZNF671, ADGRE2, ZNF835, YIPF4, CASP8, LACC1, MRPS24, IL20, SNTG2, LUC7L2, ALDH7A1, CUL4A, TMEM243, IPO5, SLC38A4, MYH10, ASCC2, PERP, ZNF576, TMEM231,
TMEM230, SGK1, SLC67A2, JPH2, FIBIN, BACH1, GXYLT1, DSPP, SCRN1, RASGEF1B, AP2A2, SETD2, TMEM141, ALPK1, EVC, OSBPL2, UPK3B, C1orf115, LBH, WDR36, TMEM62, SH2D3A, CLTCL1, COIL, DIPK2B,
CCDC85A, MTCL2, DKK3, RPRD2, INSR, TIMM29, KLK3, BCL11A, ANTXR2, NMUR1, JRK, UTY, VASP, STAP1, DNAAF9, CEACAM7, HS2ST1, MRPL35, SLAMF1, LRP2BP, FRYL, APOBEC3C, GUCA1A, COMMD9, PEAK3,
IFNGR2, TMEM107, CCDC12, ALPK2, ENGASE, BTN2A1, SPON1, SDR16C5, STAU1, PLEKHJ1, IQGAP3, CORIN, PARD6G, HMGXB3, TRIM25, TTC28, IQCE, NEK10, MYO1E, CCDC172, ELFN2, IRAK4, MYDGF, GPAM, PCF11,
MAP10, TSTD3P, SP140L, HTRA3, AJUBA, SEC31B, NDUFA11, CHD4, RAB39A, GCSAM, ZDHHC6, CNTFR, DGKI, CNDP2, PREB, CDK3, CDS2, HLA-DOA, HOXD1, F2RL3, BAIAP2L1, USB1, DPM2, C11orf16, MYO9A,
B3GALT1, ZFP90, KIAA1614, TLDC2, FOSL1, LTK, CD320, GPATCH3, ASTN1, AP5S1, FEM1A, LIF, TM9SF3, TP73, ARHGEF7, TMCO4, ERCC1, EPDR1, TIMP4, LRRFIP2, HCFC1R1, MTA1, DUSP16, CDIN1, EXOG,
MAP7D2, LONRF2, KATNAL2, GLIS3, SSH1, ANK2, ZNF862, POLR2J2, CCDC149, SERTM1, DNAJB1, FCMR, P2RY8, RHOG, POTEM, GPR68, CMTR1, UAP1L1, BCL2L15, LHFPL5, LSM14A, PDCD1LG2, METTL8, ZC2HC1C, ARSB,
CD274, CAPG, PNPLA5, APOBEC3F, GALNS, ABCC10, LDLRAD2, KCTD15, POLR2J3, C10orf67, CCDC144NL, GALNT6, SPPL2B, PDE3B, ATP2A3, OXTR, WARS2, FOXI1, LFNG, TDRKH, CHD3, MSLN, TTC38, VPS26A, RASSF2,
DIRAS1, NR2F6, OGFR, KDM4E, TMC7, LCN1, SLC25A11, UBQLNL, STK10, HDAC2, TTLL11, FAM3B, HAAO, MRPS14, TRMU, YPEL3, C10orf88, ANKS1A, SAMD4A, NUP35, BATF3, NDN, EIF5AL1, SOCS3, ZFR2,
MBNL3, PRRG4, ENPP7, USP20, SLC26A1, FBXL8, AGO1, GPATCH2L, AQP10, RTKN2, MUC6, PIN4, APLNR, WDR1, BBS12, ITGA5, CCBE1, MCF2L2, REEP5, TXNDC17, AMPH, XYLB, TOP3A, KLK6, PTPN1,
PPCDC, CMPK2, PSMD13, B3GALT2, NKIRAS2, C5AR1, MDFI, PNOC, PPARD, N4BP3, C2CD2, CHRNA4, MAP3K7, SRSF4, ZNF93, GRK6, NLRP1, RIT1, ADCY7, ARL5B, OSBPL8, NUP98, CD300E, MACF1, SNRNP48,
KNCN, IFI27, MAP3K9, ADNP2, CALB2, KDM8, SERINC2, DAO, MRPS12, RHOBTB2, TKTL2, NANOS2, TMEM106B, ZDHHC7, ZMAT4, BMP8A, SIK2, ZNF449, HLA-DPB1, ARID4B, PPIL2, ASB10, PSME4, DEFB121, KDM3A,
SYK, FOXD2, CPNE9, PTK6, SLC11A2, UBXN6, CHCHD5, PLCD3, RBM22, TRPM8, SHISA9, SYN3, INCENP, FHL1, TRIM9, FAM120A, ZNF416, PRDX6, CBX6, KCNA6, HNRNPH3, WARS1, CUX1, CSNK2A1, DAG1,
ZNF331, ETV6, PWWP2B, ZNF488, GPHN, PATE1, RNF222, CATSPER1, HAPSTR1, IMPDH1, AOPEP, PEX13, LZTS1, PPP1R12B, MMP15, EIF1B, SIRT7, NPRL3, TK2, FBLN1, RIPOR2, ITPR2, FMN1, ORMDL3, DNALI1,
GAL3ST1, RBM33, ALS2, STAM, KLF16, KLHL5, ULK1, TENM4, LCE1A, ZNF746, RIN2, LINC02902, PHLDA3, YAF2, SLC35F6, PLAGL2, PSCA, ZNF561, TBC1D13, DAB2IP, CEP128, SPINDOC, ELMO2, SMG7, CD40LG,
AKIRIN2, TRPM2, MMP8, SHC1, MGRN1, RGS16, LHFPL4, ABHD4, COBL, PRSS12, CHI3L2, IPCEF1, BKGD, ZNF80, SOX14, PLA2G4F, UBAP1, HCCS, SVIL, CIBAR2, CASKIN1, EEF1A1, TRIM47, PRDM8, RAMP3,
TCAF2, ARHGEF15, USP45, MSI2, ZNF562, KRTAP4-4, KLHDC8B, PRODH, WWTR1, HERC4, TBX2, NEB, TMPPE, WLS, IQCB1, FKBP8, RPGRIP1L, ELL, VSX2, NMNAT1, LINC02908, TANGO2, SEMA6D, KANSL2, VDAC2,
PLOD1, CPN2, IYD, PRRC2B, CYB5R1, PCNX1, ARC, BMP2, SPATS2, MECOM, RBFA, ADAM17, ACBD7, ARHGEF28, SEMA4G, KCNC1, GRIK3, ATP5F1D, KRTAP6-3, ARFGAP3, CCDC3, PIGN, IGSF3, CDH15, VENTX,
GTF2H1, FAM217B, ZNF146, RB1CC1, GPIHBP1, PLEKHB2, KIF15, STAG3L4, CANT1, SCGB2B2, R3HCC1L, FGFBP1, ECSCR, KIAA0930, ARHGAP5, PDHA1, FJX1, ASB7, GHITM, DUSP5, PGF, DCTN4, ASRGL1, SLC45A3, UIMC1,
CLSTN1, RTL4, ADGRG1, UBE2J2, NPHS1, LYPD5, ARHGAP6, AHDC1, GYG1, VWA3A, NRP2, MGA, HOXA11, FAM219B, GTF2H5, CYBC1, ELFN1, H2BW2, KATNIP, PECAM1, BRAP, ARID3B, TUBB1, ZBTB38, C1orf226,
DNAJB5, ADGRE1, BICDL1, SCLY, CABP7, GNA13, HOXB3, RAB2A, COX10, GJA3, MTHFSD, RETREG1, PGAP4, UGP2, TUFT1, CYB561D1, DEF8, KLRD1, CYP2W1, SPRY3, CHID1, IL10RA, NDUFAF8, ADRA1A, SEMA4D,
MRPS6, CSNK2B, TSPEAR, BAAT, ADAMTSL1, SLC25A4, EGLN3, PPP1R3B, CALN1, RAP2C, CEMIP2, CRACD, MTF2, CRX, NEMP1, AP3M2, GMPR2, ZFP28, PTPRU, TARS1, NDFIP2, OTOF, PNMA8B, GYS1, TMEM179B,
QSOX2, FNTA, GFRA4, CC2D1B, BCAT1, CYRIA, ANKRD13B, FRMD6, CHD5, TOX2, PRKRIP1, TRIM40, ARHGAP19, PAIP2B, GTF2A2, STK32B, FAM149B1, HSDL1, CCR4, GPR63, HOXA1, PIGK, NBPF15, PRELID3A, PELI2,
CD74, MYO1D, PPIA, HADH, GPSM1, PEAR1, WASHC2C, CDKL2, MX2, DROSHA, ROR1, PKM, IFT22, RPL15, LCP1, ADM2, INTS9, LRRC8B, MBD3, ICMT, B3GNT3, GNAI1, G3BP2, TMSB4XP8, MTCH2,
CYP4F22, NT5DC3, GJD3, SH3GL2, SNX30, FZD10, HEYL, TMSB4X, HMGN2, TRMT6, RNGTT, KRT73, NBPF14, RAPGEFL1, OPN1MW, TPD52L3, MTR, UBE2O, POMGNT2, GPX6, TMLHE, SLC39A10, GCNT4, SPAST, CRIPT,
RHEB, TMX4, HOXD3, WASHC2A, IL21R, LRRTM4, GLRX5, TMEM150C, GLS2, RNASEH1, EGFR, HTR6, ZNF174, ATP9A, SHC3, CYP8B1, RNF157, HHAT, SOX12, MCM2, LEP, RGS6, FAM199X, THRSP, OPN5,
USP35, DENND5A, REX1BD, MTSS1, CPM, GATD3, COPS8, LRRC58, ADAR, TMEM132E-DT, MAPK8IP3, GSTM4, GAB3

Link: http://www.targetscan.org/cgi-bin/targetscan/vert_70/targetscan.cgi?mirg=hsa-miR-1205
